# abnormal skeletal muscle size

Organism: Mus musculus (genes given as human orthologs)
Source: Harmonizome dataset MPO Gene-Phenotype Associations
Set type: phenotype
Association: gene-phenotype associations from phenotyping studies of knockout mice
Measurement: association by various assays depending on phenotype

anomaly in the size of the striated muscle fibers connected at either or both extremities with the bony framework of the body (Mammalian Phenotype Ontology, MP_0009458)

Genes (52):
AGRN, ALS2, AR, BARX2, CACNA2D2, CHAT, CHRNE, CLP1, COL12A1, COL6A3, DES, DMD, EFEMP1, FST, H6PD, HOXC10, HSPG2, IGHMBP2, INHBA, INHBB, INSR, ITGA7, LAMC1, LDB3, MSTN,
MTM1, MTOR, MYH4, NDRG1, NF1, NOS1, NOTCH3, PAX7, PLA2G6, PPARGC1A, RPS6KB1, RRM2B, SCN4A, SELENON, SGCG, SLC18A3, SLC6A6, TCAP, TCF15, TRDN, TRIM55, TTN, TTPA, VEGFA, WASF1,
WFIKKN1, WFIKKN2

Link: http://www.informatics.jax.org/searches/Phat.cgi?id=MP:0009458
